Organism: Homo sapiens
Source: Enrichr library PFOCR Pathways 2023
Set type: genes read from a pathway figure of a published paper
Resource: https://pfocr.wikipathways.org/

Genes (9):
- CPM (carboxypeptidase M)
- HGF (hepatocyte growth factor)
- ISL1 (ISL LIM homeobox 1)
- MYF5 (myogenic factor 5)
- MYOG (myogenin)
- PAX7 (paired box 7)
- PC (pyruvate carboxylase)
- PCX
- TBX1 (T-box transcription factor 1)

Set: PMC6752947 F6
Study: PMC6752947
